Organism: Mus musculus
Source: Enrichr library KOMP2 Mouse Phenotypes 2022
Set type: genes associated with a phenotype
Resource: https://www.mousephenotype.org/

Genes (44):
- Actg1 (actin, gamma, cytoplasmic 1)
- Adar (adenosine deaminase, RNA-specific)
- Anapc15 (anaphase promoting complex C subunit 15)
- Ankmy2 (ankyrin repeat and MYND domain containing 2)
- Aph1a (aph1 homolog A, gamma secretase subunit)
- Atp13a1 (ATPase type 13A1)
- Cdc42bpb (CDC42 binding protein kinase beta)
- Chchd1 (coiled-coil-helix-coiled-coil-helix domain containing 1)
- Coa5 (cytochrome C oxidase assembly factor 5)
- Cox5b (cytochrome c oxidase subunit 5B)
- Cox7c (cytochrome c oxidase subunit 7C)
- Cul5 (cullin 5)
- Diaph3 (diaphanous related formin 3)
- Dpf2 (double PHD fingers 2)
- Eif4enif1 (eukaryotic translation initiation factor 4E nuclear import factor 1)
- Exoc6 (exocyst complex component 6)
- Folr1 (folate receptor alpha)
- Gjb3 (gap junction protein, beta 3)
- Glmn (glomulin, FKBP associated protein)
- Cpd (carboxypeptidase D)
- Inpp5a (inositol polyphosphate-5-phosphatase A)
- Katnal1 (katanin p60 subunit A-like 1)
- Krit1 (KRIT1, ankyrin repeat containing)
- Lrp1 (low density lipoprotein receptor-related protein 1)
- Ly6e (lymphocyte antigen 6 family member E)
- Med1 (mediator complex subunit 1)
- Mmachc (methylmalonic aciduria cblC type, with homocystinuria)
- Mthfd2 (methylenetetrahydrofolate dehydrogenase (NAD+ dependent), methenyltetrahydrofolate cyclohydrolase)
- Myb (Myb proto-oncogene, transcription factor)
- Myo18a (myosin XVIIIA)
- Piezo1 (piezo-type mechanosensitive ion channel component 1)
- Pigq (phosphatidylinositol glycan anchor biosynthesis, class Q)
- Pkmyt1 (protein kinase, membrane associated tyrosine/threonine 1)
- Psph (phosphoserine phosphatase)
- Rad9a (RAD9 checkpoint clamp component A)
- Rsu1 (Ras suppressor protein 1)
- Shmt2 (serine hydroxymethyltransferase 2 (mitochondrial))
- Slc25a1 (solute carrier family 25 (mitochondrial carrier, citrate transporter), member 1)
- Snx3 (sorting nexin 3)
- St14 (suppression of tumorigenicity 14 (colon carcinoma))
- Sufu (SUFU negative regulator of hedgehog signaling)
- Sugp1 (SURP and G patch domain containing 1)
- Ubp1 (upstream binding protein 1)
- Zfp91 (zinc finger protein 91)

Gene list: Pallor (MP:0003717)
